Phenotype: Hypohidrosis
Organism: Homo sapiens
Source: Human Phenotype Ontology gene annotations
Abnormally diminished capacity to sweat.
Identifier: HP:0000966
Synonyms: Decreased ability to sweat; Decreased sweating; Impaired sweating; Inadequate sweating; Oligohidrosis; Sweating, decreased
Parent terms: is a Hypohidrosis or hyperhidrosis
Child terms with annotated genes: Decreased sweating due to autonomic dysfunction (1); Palmoplantar hypohidrosis (1)

Genes with this phenotype in their diseases (82):
- ABCA12 (ATP binding cassette subfamily A member 12): Lamellar ichthyosis (ORPHA:313, very frequent); Congenital ichthyosiform erythroderma (ORPHA:79394, very frequent)
- ADAT3 (adenosine deaminase tRNA specific 3): Intellectual disability-strabismus syndrome (ORPHA:363528, occasional)
- ALDH3A2 (aldehyde dehydrogenase 3 family member A2): Sjögren-Larsson syndrome (ORPHA:816, occasional)
- ALOX12B (arachidonate 12-lipoxygenase, 12R type): Lamellar ichthyosis (ORPHA:313, very frequent); autosomal recessive congenital ichthyosis 2 (OMIM:242100, very frequent); Congenital ichthyosiform erythroderma (ORPHA:79394, very frequent)
- ALOXE3 (arachidonate epidermal lipoxygenase 3): Lamellar ichthyosis (ORPHA:313, very frequent); autosomal recessive congenital ichthyosis 2 (OMIM:242100, very frequent); autosomal recessive congenital ichthyosis 3 (OMIM:606545); 1 more
- ALX4 (ALX homeobox 4): frontonasal dysplasia with alopecia and genital anomaly (OMIM:613451, occasional)
- ARNT2 (aryl hydrocarbon receptor nuclear translocator 2): Septo-optic dysplasia spectrum (ORPHA:3157, occasional)
- ARX (aristaless related homeobox): X-linked lissencephaly with abnormal genitalia (ORPHA:452, frequent)
- ASPRV1 (aspartic peptidase retroviral like 1): Lamellar ichthyosis (ORPHA:313, very frequent)
- CASK (calcium/calmodulin dependent serine protein kinase): syndromic X-linked intellectual disability Najm type (OMIM:300749)
- CERS3 (ceramide synthase 3): autosomal recessive congenital ichthyosis 9 (OMIM:615023, 1/1); Congenital ichthyosiform erythroderma (ORPHA:79394, very frequent)
- CLCF1 (cardiotrophin like cytokine factor 1): Crisponi syndrome (ORPHA:1545, very frequent)
- CLDN10 (claudin 10): HELIX syndrome (OMIM:617671)
- COG6 (component of oligomeric golgi complex 6): Hypohidrosis-enamel hypoplasia-palmoplantar keratoderma-intellectual disability syndrome (ORPHA:363523, frequent); COG6-congenital disorder of glycosylation (OMIM:614576, 6/6); Shaheen Syndrome (OMIM:615328)
- COL11A1 (collagen type XI alpha 1 chain): Marshall syndrome (ORPHA:560, frequent)
- COQ2 (coenzyme Q2, polyprenyltransferase): multiple system atrophy (OMIM:146500)
- CRLF1 (cytokine receptor like factor 1): Crisponi syndrome (ORPHA:1545, very frequent)
- CST6 (cystatin E/M): ectodermal dysplasia 15, hypohidrotic/hair type (OMIM:618535, 2/2)
- CSTB (cystatin B): Autosomal recessive hypohidrotic ectodermal dysplasia (ORPHA:248, frequent)
- CTNS (cystinosin, lysosomal cystine transporter): nephropathic cystinosis (OMIM:219800)
- CYP4F22 (cytochrome P450 family 4 subfamily F member 22): Lamellar ichthyosis (ORPHA:313, very frequent)
- EDA (ectodysplasin A): X-linked hypohidrotic ectodermal dysplasia (OMIM:305100, 1/1); X-linked hypohidrotic ectodermal dysplasia (ORPHA:181, very frequent)
- EDA2R (ectodysplasin A2 receptor): X-linked hypohidrotic ectodermal dysplasia (ORPHA:181, very frequent)
- EDAR (ectodysplasin A receptor): ectodermal dysplasia 10A, hypohidrotic/hair/nail type, autosomal dominant (OMIM:129490, 10/10); ectodermal dysplasia 10B, hypohidrotic/hair/tooth type, autosomal recessive (OMIM:224900, 1/1); Autosomal recessive hypohidrotic ectodermal dysplasia (ORPHA:248, frequent); 1 more
- EDARADD (EDAR associated via death domain): ectodermal dysplasia 11A, hypohidrotic/hair/tooth type, autosomal dominant (OMIM:614940, 3/3); ectodermal dysplasia 10A, hypohidrotic/hair/nail type, autosomal dominant (OMIM:129490, 10/10); ectodermal dysplasia 10B, hypohidrotic/hair/tooth type, autosomal recessive (OMIM:224900, 1/1); 2 more
- ELOVL4 (ELOVL fatty acid elongase 4): Spinocerebellar ataxia type 34 (ORPHA:1955, very frequent)
- ELP1 (elongator acetyltransferase complex subunit 1): Familial dysautonomia (ORPHA:1764, very frequent)
- ERCC4 (ERCC excision repair 4, endonuclease catalytic subunit): Cockayne syndrome type 1 (ORPHA:90321, frequent)
- ERCC6 (ERCC excision repair 6, chromatin remodeling factor): Cockayne syndrome type 1 (ORPHA:90321, frequent)
- ERCC8 (ERCC excision repair 8, CSA ubiquitin ligase complex subunit): Cockayne syndrome type 1 (ORPHA:90321, frequent)
- FAM111B (FAM111 trypsin like peptidase B): hereditary sclerosing poikiloderma with tendon and pulmonary involvement (OMIM:615704, 7/7)
- FGFR1 (fibroblast growth factor receptor 1): Septo-optic dysplasia spectrum (ORPHA:3157, occasional)
- FLG (filaggrin): Recessive X-linked ichthyosis (ORPHA:461, very frequent)
- GHR (growth hormone receptor): Laron syndrome (ORPHA:633, occasional)
- GJB2 (gap junction protein beta 2): KID syndrome (ORPHA:477, occasional); autosomal dominant keratitis-ichthyosis-hearing loss syndrome (OMIM:148210, 1/1)
- GJB6 (gap junction protein beta 6): KID syndrome (ORPHA:477, occasional)
- GLA (galactosidase alpha): Fabry disease (ORPHA:324, very frequent); Fabry disease (OMIM:301500)
- GMPPA (GDP-mannose pyrophosphorylase A): alacrima, achalasia, and impaired intellectual development syndrome (OMIM:615510, 3/11)
- HESX1 (HESX homeobox 1): Septo-optic dysplasia spectrum (ORPHA:3157, occasional)
- HEXB (hexosaminidase subunit beta): Sandhoff disease (OMIM:268800)
- IKBKG (inhibitor of nuclear factor kappa B kinase regulatory subunit gamma): ectodermal dysplasia and immunodeficiency 1 (OMIM:300291, 2/2); Hypohidrotic ectodermal dysplasia with immunodeficiency (ORPHA:98813, very frequent)
- ITPR3 (inositol 1,4,5-trisphosphate receptor type 3): immunodeficiency 133 (OMIM:621254, 1/5)
- KCTD1 (potassium channel tetramerization domain containing 1): Scalp-ear-nipple syndrome (ORPHA:2036, occasional); scalp-ear-nipple syndrome (OMIM:181270, 6/7)
- KDF1 (keratinocyte differentiation factor 1): ectodermal dysplasia 12, hypohidrotic/hair/tooth/nail type (OMIM:617337, 6/6); Autosomal dominant hypohidrotic ectodermal dysplasia (ORPHA:1810, very frequent)
- KRT14 (keratin 14): Naegeli-Franceschetti-Jadassohn syndrome (OMIM:161000); Naegeli-Franceschetti-Jadassohn syndrome (ORPHA:69087, frequent); dermatopathia pigmentosa reticularis (OMIM:125595)
- LEF1 (lymphoid enhancer binding factor 1): Ectodermal dysplasia 17 with or without limb malformations (OMIM:621224, 1/12)
- LIFR (LIF receptor subunit alpha): Stüve-Wiedemann syndrome (ORPHA:3206, very frequent)
- LIPN (lipase family member N): Lamellar ichthyosis (ORPHA:313, very frequent)
- LRP6 (LDL receptor related protein 6): Autosomal dominant hypohidrotic ectodermal dysplasia (ORPHA:1810, very frequent)
- LRRC7 (leucine rich repeat containing 7): autosomal dominant intellectual developmental disorder 77 (OMIM:621415, 1/1)
- MADD (MAP kinase activating death domain): deeah syndrome (OMIM:619004, 6/11)
- MBTPS2 (membrane bound transcription factor peptidase, site 2): Ichthyosis follicularis-alopecia-photophobia syndrome (ORPHA:2273, frequent); IFAP syndrome 1, with or without BRESHECK syndrome (OMIM:308205)
- NECTIN1 (nectin cell adhesion molecule 1): Cleft lip/palate-ectodermal dysplasia syndrome (ORPHA:3253, occasional)
- NFKBIA (NFKB inhibitor alpha): ectodermal dysplasia and immunodeficiency 2 (OMIM:612132); Hypohidrotic ectodermal dysplasia with immunodeficiency (ORPHA:98813, very frequent)
- NIPAL4 (NIPA like domain containing 4): Lamellar ichthyosis (ORPHA:313, very frequent); autosomal recessive congenital ichthyosis 6 (OMIM:612281, occasional); Congenital ichthyosiform erythroderma (ORPHA:79394, very frequent)
- OTX2 (orthodenticle homeobox 2): Septo-optic dysplasia spectrum (ORPHA:3157, occasional)
- PKP1 (plakophilin 1): Ectodermal dysplasia-skin fragility syndrome (ORPHA:158668, frequent)
- PNPLA1 (patatin like domain 1, omega-hydroxyceramide transacylase): Congenital ichthyosiform erythroderma (ORPHA:79394, very frequent)
- POLA1 (DNA polymerase alpha 1, catalytic subunit): X-linked reticulate pigmentary disorder (OMIM:301220, 11/16)
- PORCN (porcupine O-acyltransferase): Focal dermal hypoplasia (ORPHA:2092, frequent)
- PRDM12 (PR/SET domain 12): congenital insensitivity to pain-hypohidrosis syndrome (OMIM:616488, 9/20)
- PROKR2 (prokineticin receptor 2): Septo-optic dysplasia spectrum (ORPHA:3157, occasional)
- RIPK4 (receptor interacting serine/threonine kinase 4): CHAND syndrome (ORPHA:1401, frequent)
- ROGDI (rogdi atypical leucine zipper): Amelocerebrohypohidrotic syndrome (ORPHA:1946, frequent)
- SCN9A (sodium voltage-gated channel alpha subunit 9): channelopathy-associated congenital insensitivity to pain, autosomal recessive (OMIM:243000)
- SDR9C7 (short chain dehydrogenase/reductase family 9C member 7): Lamellar ichthyosis (ORPHA:313, very frequent); Congenital ichthyosiform erythroderma (ORPHA:79394, very frequent)
- SHANK3 (SH3 and multiple ankyrin repeat domains 3): Phelan-McDermid syndrome (OMIM:606232, frequent)
- SLC13A5 (solute carrier family 13 member 5): Amelocerebrohypohidrotic syndrome (ORPHA:1946, frequent)
- SMARCAD1 (SNF2 related chromatin remodeling ATPase with DExD box 1): Absence of fingerprints-congenital milia syndrome (ORPHA:1658, frequent)
- SOX10 (SRY-box transcription factor 10): Peripheral demyelinating neuropathy-central dysmyelinating leukodystrophy-Waardenburg syndrome-Hirschsprung disease (ORPHA:163746, occasional); PCWH syndrome (OMIM:609136, 1/2)
- SOX2 (SRY-box transcription factor 2): Septo-optic dysplasia spectrum (ORPHA:3157, occasional)
- SOX3 (SRY-box transcription factor 3): Septo-optic dysplasia spectrum (ORPHA:3157, occasional)
- STIM1 (stromal interaction molecule 1): combined immunodeficiency due to STIM1 deficiency (OMIM:612783)
- STS (steroid sulfatase): Syndromic recessive X-linked ichthyosis (ORPHA:281090, very frequent); recessive X-linked ichthyosis (OMIM:308100, 12/35); Recessive X-linked ichthyosis (ORPHA:461, very frequent)
- SULT2B1 (sulfotransferase family 2B member 1): Lamellar ichthyosis (ORPHA:313, very frequent); Congenital ichthyosiform erythroderma (ORPHA:79394, very frequent)
- TGM1 (transglutaminase 1): Bathing suit ichthyosis (ORPHA:100976, occasional); Lamellar ichthyosis (ORPHA:313, very frequent); Congenital ichthyosiform erythroderma (ORPHA:79394, very frequent)
- TP63 (tumor protein p63): Rapp-Hodgkin syndrome (OMIM:129400); limb-mammary syndrome (OMIM:603543); Limb-mammary syndrome (ORPHA:69085, occasional); 1 more
- TRAF6 (TNF receptor associated factor 6): Autosomal dominant hypohidrotic ectodermal dysplasia (ORPHA:1810, very frequent)
- TRIP4 (thyroid hormone receptor interactor 4): spinal muscular atrophy with congenital bone fractures 1 (OMIM:616866, 3/6)
- TSPEAR (thrombospondin type laminin G domain and EAR repeats): ectodermal dysplasia 14, hair/tooth type with or without hypohidrosis (OMIM:618180, 4/5)
- WNT10A (Wnt family member 10A): odonto-onycho-dermal dysplasia (OMIM:257980, 3/10); tooth agenesis, selective, 4 (OMIM:150400, 3/11); Autosomal recessive hypohidrotic ectodermal dysplasia (ORPHA:248, frequent)
- ZFHX2 (zinc finger homeobox 2): indifference to pain, congenital, autosomal dominant (OMIM:147430)

Genes in whose patients this phenotype was looked for and not seen (1):
- ST14 (ST14 transmembrane serine protease matriptase): autosomal recessive congenital ichthyosis 11 (OMIM:602400, 0/3)

Further genes annotated to more specific terms (1):
LMNB1
